Organism: Mus musculus
Source: miEAA, GO Annotations indirect mature

microRNAs (18):
mmu-miR-1298-5p, mmu-miR-137-3p, mmu-miR-1b-5p, mmu-miR-297b-3p, mmu-miR-34b-5p, mmu-miR-466a-3p, mmu-miR-466b-3p, mmu-miR-466c-3p, mmu-miR-466d-3p, mmu-miR-466e-3p, mmu-miR-466f-3p, mmu-miR-466m-3p, mmu-miR-466o-3p, mmu-miR-466p-3p, mmu-miR-467g, mmu-miR-491-5p, mmu-miR-5129-5p, mmu-miR-664-3p

microRNA set: carnitine transmembrane transport (GO:1902603)
